Transcription factor: STAT4 (signal transducer and activator of transcription 4)
Organism: Homo sapiens
Source: TFLink, small- and large-scale evidence (part 2 of 2)

Targets, continued:
MARCHF9, VCPKMT, ZHX1-C8orf76, AMN1, MYC, COX6C, HDAC6, HSD17B8, ZNF292, AK1, DPF2, ERCC6L2, CEP95, N4BP1, ZNF688, TTBK2, ERLIN1, DDX1, UBE2D1, ANTXR2, FCHO2, EIF4ENIF1, GPR132, BAZ2A, TCP11,
USP35, RFTN1, DNAAF10, FBRS, RBM12, RTN4, HACD3, OS9, GPR146, ZNF613, IZUMO1, GCSH, GAB1, NOM1, USP3, SLC50A1, ATF7IP, NOC3L, CPOX, MARCHF3, CHRNB4, RPL39L, RHBDF2, DCAKD, RNF19B,
MPDU1, CFH, ABHD17B, ZNF174, TRAV8-3, ZNF346, GSS, NIPAL2, ANKRD39, TSSC4, UHRF2, TMEM33, EML2, HJV, BLVRB, FAM149A, RPL28, PIK3CA, PTK7, ECT2, SLC1A6, FAM117A, OMA1, SLC25A44, TMEM120A,
MRTFA, GALNT6, CARMIL3, EMID1, KLF6, TFAP4, PCGF1, SLC37A3, NSMCE2, TIMM23B, RNF38, TRAPPC10, ACP1, NYAP1, SPG21, VRK3, DERL1, FGD2, MTX1, ZNF30, ZNF558, MPLKIP, HNRNPH1, ADAP1, RNF149,
ZNF597, RNPS1, CYREN, RDH10, KCNK6, PCDH9, ODC1, HOMER2, WDR25, RBL2, SYS1-DBNDD2, NABP1, ZNF879, FOXP3, MIDEAS, NPHP1, DBNDD2, CFAP61, CD2BP2, AP3B2, PTK6, CITED2, ZNF524, AADACL3, PPP6R2,
ACYP2, RPA1, RACK1, TMEM115, ZNF665, LMBR1, ARHGAP31, SPATA2L, SH3GLB1, CACNA1C, FGFR1OP2, PRKAR2A, MYO19, EIF2B1, RARA, TIPARP, PLEKHF1, CNKSR3, COA4, TAF5, MTPN, LARP1, TBC1D15, BMS1, SCFD2,
DHPS, EIF3B, ERAP1, VPS50, SGMS1, PITPNM3, WNT10B, ATP5MG, ARL6IP4, KIAA1328, SEC13, NAXE, EHMT1, MYH9, CCT6A, BIN2, CCNI2, TMEM222, MED26, DDX5, HMGB3, PNO1, FUOM, EDC3, NME9,
ITPKA, ESYT1, IPO11, ATG13, RNF32, SLC5A12, MATR3, SLC27A4, DR1, SPDYA, ZNF26, PI4KA, SIRT2, PDE1B, NECAB3, NXT2, DIS3, KRABD2, BLM, MAP3K2, PHF1, STAP1, LCP1, SLC6A20, BPHL,
MRPL37, BICC1, HEBP2, STARD4, ASB10, LRWD1, NOX1, PCNX2, IGSF9B, ATXN2L, EXOSC10, DCAF13, HNRNPU, SNX20, SLIT1, RPS2, PDCD6IP, P4HTM, NDUFAF1, PFKP, SDHB, HNRNPH3, FANCL, STAG2, THEMIS,
RNF167, CSTF2T, NTHL1, DAXX, SH3RF2, AFF2, GPR137, NAA38, TRBJ1-1, DOLK, GPR157, SLC6A11, GSTZ1, HOPX, ZPBP2, GRAMD1B, PSMB8, SMARCD1, TIMP1, DNAI7, SMG5, ZFP91, SEPSECS, SND1, CCDC32,
DCTPP1, COG6, PLAA, ZNF44, LYPD5, ITPK1, SMC6, SLC9B2, HPS1, LMLN, CREB3L4, SPATA13, BCR, GTF3C5, IGDCC4, EMILIN2, TEX101, KIAA0930, MMUT, TAFA2, SH2D7, SNX10, AP5Z1, SCAF4, BEND4,
USP10, IL23A, PLPBP, ACSL6, CCR1, GLIS3, VASH1, SCGB2A2, USP6NL, ATP2B1, SF3B1, CCDC88C, ZMIZ2, SGPP2, SPIRE1, CAV2, GALNS, SLC2A1, ARAP2, WASF2, BCL6, PPM1B, ITGA2B, FLRT2, NLK,
PDE8A, WSB2, DDX6, RAB13, C4orf36, STK10, KIAA0753, HIBCH, CACNA1D, ITSN1, SEH1L, TUBGCP2, CHCHD5, HEXA, EFHD2, PPIL3, TCTN2, PSIP1, FAHD1, SLC12A1, ALG8, ACY1, MCF2L2, MRPL55, TNFAIP2,
LY6H, FAM111B, WIPF1, GLS, NDUFB8, TOM1L2, NEDD4L, MICAL2, ZHX1, BOD1L1, LYN, MGME1, ANO2, DNMT3B, TSPAN10, ZNF419, SLC4A8, SELPLG, SLC25A25, GRB10, ZNF821, PUS7L, SYNGR3, EARS2, RBM43,
SCLY, CPSF1, PCDHB9, RAB10, MOV10, TTC39C, OLFML2B, ERICH3, ERI2, PLIN5, ZC3H6, CCNH, CALCOCO2, ASNS, CD274, MCM6, CEP250, PLA2G2E, SNRPA1, SHISA5, PPP1R35, PALM2AKAP2, STRN, ZNF76, PDIK1L,
MAP1A, STAMBPL1, UROS, AK9, TMEM63C, ESD, ADGRE5, PSMB7, NPR3, CD3G, MYO7A, PSMG2, ANKH, SMIM36, MIA2, SYTL3, VASH2, CASP3, ZNF586, CMTR1, MRPS11, CDKN1B, MCCC2, LHFPL2, BSG,
IL19, AMBP, ZFYVE26, TP53BP1, ZKSCAN8, PSAP, CST7, VPS41, B4GALT1, GATAD2A, SFSWAP, ISL2, PFDN5, DCLRE1B, CHIT1, DCP1A, RBKS, CDHR3, LRP2BP, GLUL, RIIAD1, DPYD, SSR2, MYO9A, ARMC5,
COXFA4L3, NRM, APOLD1, TIMM9, CCDC102A, UPP2, ABI2, ANAPC10, BCAS3, PAK1, ALKBH5, SMPDL3B, ADAM28, SOD2, RBM3, RSPRY1, FBXL15, SPHK1, SLC16A13, ZNF221, PHF21A, GRAP2, STAP2, ING4, ANKRD23,
ELMOD2, SIAE, RHOH, PTPRN2, IL5, LRP12, PRDM2, TBX6, ASAP1, WDR90, H2BC21, CD59, MZT2A, CAP1, SNRPB, ZNF721, USP13, FUZ, OGFOD1, DIAPH1, SSBP1, PLP1, MZT2B, MEIG1, CEP63,
PRSS27, MED20, SPRING, PRR9, ZW10, FLYWCH1, EIF4B, ZNFX1, BIRC5, IST1, SHLD2, TSPAN14, PRKD1, MAX, DPY19L1, BOC, CEP162, EPSTI1, TAPBPL, UFD1, POLD3, LIN52, HPCAL1, ZBTB26, JUN,
GBP2, SELENOS, LRRC32, ARPC1A, CFAP52, EMB, ARID4B, RBSN, DPEP2NB, ACVR1B, CLIC1, ZNF678, CSK, UBA6, RERE, CD55, CCDC25, ACTR3, LYPD3, MYO9B, IDS, TNKS, EIF3D, ASH2L, TAF1D,
SNX25, AGER, PLAT, TMEM106B, TRAF2, CCDC28A, CACNA2D4, DYNC2H1, RNF111, CDIPT, SLC25A30, TPK1, CUL4B, ISLR2, SLC35D1, LIMD1, PRUNE1, PNPLA8, CETN2, EDEM2, MAFF, PPIL6, RPL7A, PLCXD1, VANGL1,
BICRAL, GDF3, RPS25, AMD1, RCHY1, EIF3F, FAM32A, ZBTB16, TTC9C, NLRC5, DCAF8, PPIE, CDH20, MFGE8, DAAM2, RRP15, TMEM114, TSC2, CFAP96, GSTA4, CYP2S1, IFITM2, TDRD3, RETSAT, TMEM87A,
UQCRH, NAIF1, LSM2, AZI2, PEMT, CCDC15, ZNF564, NOP53, RTL8A, COG3, DNAJC1, ZNF224, MCCC1, CPEB3, NCBP2AS2, NBPF1, RGS3, TUT7, CHCHD3, LIMS1, PNRC1, PRDX3, CFLAR, SYMPK, C12orf42,
ZBTB21, RNF181, GFI1B, PDAP1, RPS4X, LACTB, ATF7-NPFF, HHAT, SFMBT2, EXOC7, MED4, PATZ1, C9orf72, JAK2, JPT2, KCNQ1, SDF2, FASTKD3, ATOH8, BAG1, ZNF740, CLDN7, ZNF621, CUEDC2, MEGF8,
TERF1, CPVL, HTT, KCTD2, PHIP, SLFN13, SSR1, BTLA, ACBD5, SKOR2, DGUOK, SOBP, FIZ1, ATP11A, S1PR4, EEF1AKMT4-ECE2, NT5E, FBXO33, DLG2, CDK5, MMS19, METTL4, PRDM10, IKZF1, CTH,
BUB1B, ZNHIT2, CRTC2, CTLA4, PEDS1, DERL2, ZMPSTE24, DNM1L, IFIT3, NUP42, RNF141, CPNE2, SWT1, IKBKB, TONSL, MAP2K7, ESPN, SULT1B1, GNPDA2, ALKBH2, PDS5A, GGA3, CCM2, PTPN13, TMEM219,
SPATS2L, TAF1B, N4BP2, CHAMP1, PJA1, PRR14L, ANP32E, MT-ND4L, SEC11C, SMG7, NUP107, ST7L, CRK, DAZAP2, PER1, DRC4, PCED1A, ZNF540, CCNYL1, YIPF6, KLHL22, TMEM229B, SCAP, HROB, KIF2A,
MRFAP1L1, UQCRC1, ANK2, DONSON, BAP18, ATP6V0A1, ITPRIP, DCDC2C, PPP3R1, MED7, KIF9, ARV1, TECPR2, DNTTIP2, DKK3, AGBL5, RNF44, SEPHS1, CASP9, ABCB9, GPR63, TMA7, FBXO38, BBC3, CLXN,
HPSE, EZH2, MEST, TREX1, ZC3HAV1, SLC26A4, OGFOD2, ORAI3, DPP3, IVNS1ABP, TAF6L, JRKL, PAPOLA, GNPAT, SLC44A3, GRXCR2, COA1, ZNF282, LYRM7, PIH1D2, OBSCN, PTCD2, TCEA1, MTMR4, SGO1,
VPS26B, IDNK, ZBTB38, CD46, EIF4EBP1, ANKRD54, SHC2, CCDC47, TNPO3, MCM4, SMARCC2, ASXL2, ARHGAP27, AKT2, HAGHL, ACLY, ZNF395, ARPC4, TECTB, TMEM106A, SART3, GLRX2, SMAD4, PDE6D, ARRB2,
MATCAP2, LAIR1, THBS1, RBM10, P2RY2, PDE11A, PDCD6, RAPGEF1, CYGB, NAA16, CA13, MED31, MYEOV, FBXL20, RAD51B, CDC6, DENND1B, ZNF609, SIN3B, PTCH1, OR5J2, TTC13, TNNC2, SCYL1, IREB2,
SLC2A9, PBRM1, ADGRF3, ZFP91-CNTF, VAT1, SH2D6, VPS35L, PLEK, GADD45B, SETD2, DNAJC19, ACSBG2, CD300LG, ZNF436, CFAP43, PCCB, IQCH, MTNAP1, RAD9A, ZNRD2, FIS1, SPOP, UHRF1, PUDP, TMEM265,
TCAF1, FNDC3B, PSMG4, C12orf76, ESYT2, NBN, ZNF525, RNASE6, ZNF410, TRPS1, SMIM14, RSPO2, TAF1, RNF10, BORCS5, KCNC3, TMEM86A, DMAC2L, MRPS27, SRSF2, CRIPT, FDXACB1, PIBF1, HMMR, MALT1,
LTB4R2, MUC15, IPO5, STPG2, PHYKPL, RBBP8, TSLIG2, P2RY11, MINDY2, PPIA, BMAL1, ELMOD1, RADIL, PABPC1L, HOXA13, TRIQK, ATF7IP2, WTAP, PIGU, KLK10, MGAT2, CYB5D1, PPP1R10, ANKFY1, TDP2,
CNOT6L, TXNL4B, PLPP7, ARMH4, VCF2, C11orf98, NUFIP2, ACAA2, GPN3, SOWAHD, CFL2, KMT2E, IFI30, CYTH2, SLC12A9, TBC1D32, SUPT6H, CDC37, SELENOI, PIP5K1A, PEX11A, HARBI1, TPCN1, C2orf15, THEM4,
CDCA7L, PDE4D, MARF1, ZBTB43, NR3C2, CPQ, SLC71A1, KLHL28, TICAM1, PNLIP, QARS1, STX16, ARHGAP45, POLR3C, SKI, SYNJ1, KIF22, WNT10A, SIGMAR1, NUCB1, ACO1, UEVLD, ATP9B, TMEM242, ZSWIM5,
NNMT, DPEP1, A2ML1, DDB1, NUP58, GDAP1, MS4A15, SLC35B3, POLD1, MYCBPAP, IRF2BP2, ZFYVE16, RABGAP1L, TMED10, HAX1, MYCN, FBXL5, RO60, POC1B, PSMD5, SNCA, RASGRP3, ZNF280D, DENND1C, APBB3,
ZZEF1, GOLM2, MSL2, SPNS1, CCS, TM2D2, MCM2, SYNJ2BP, DPF3, RPL8, ZNF610, BCL7C, AXIN2, BUB1, LTB, SYPL1, CTDSP1, ADK, MAN1A2, BTRC, GIMAP7, PPID, EPC2, SEMA4B, STX5,
ALDH16A1, MEP1B, GCSAM, NSDHL, KCTD9, MANSC1, PARP15, PSMD11, NGLY1, EXTL3, ANAPC13, C9orf43, HEPH, MICB, AKIRIN2, TRPC3, SLC1A3, KCNQ3, ZNF20, EDEM3, PHF23, CKS1B, TMEM141, CEMIP, CCDC9,
PRRT1, PLPP1, CHRM2, SELENOF, SYNCRIP, TMF1, AXDND1, NUP85, GUK1, GINS2, FLT1, EPHB6, PAX6, DPPA3, TRIM69, WASL, VPS33A, ALPK3, EXOC3, DAZAP1, DUSP26, USO1, SNRPD2, CCDC51, EFCAB5,
EIF4H, FIG4, FGFBP2, AP1AR, RFT1, TRMT61B, CTSB, UBE2B, SPTB, SCAF8, TMEM248, ZNF846, SLC38A8, EIF1AD, SPA17, ICAM5, ARID2, LONRF1, TRIM22, ATMIN, FOXO1, PPARA, ATRIP, TMEM256-PLSCR3, SPPL2A,
GUCD1, USPL1, AAAS, KANSL1, NOL8, PAIP1, SRR, AKNA, AKTIP, ADGRL3, BIN1, ANKRD7, ZNF639, DIPK2A, PLEKHG1, THAP5, SCFD1, ARPIN, APPL2, TEX48, CDC42EP3, HELB, RGSL1, MOB3C, USP12,
TP53TG5, FGL2, TOX4, IGF1R, CPD, AGGF1, HNRNPL, MED23, CHCT1, SLC25A14, ADGRD2, GOLGA7, P4HB, RTTN, TRBV27, RRAS2, SERPINB1, EIF4A2, TPI1, IMP3, ZBED2, COX5B, HEATR1, LIPE, OBP2A,
RGS9, MTHFD1L, MND1, ZNF565, HADHA, SREK1, KRI1, DHX16, KIF2C, GPR171, ATAD2B, STAT6, CFAP36, WDR81, SACK1G, EHBP1, GREM2, SLC33A1, TUBB3, TNC, COX6B1, SLC22A4, ZFYVE28, RBM17, PEDS1-UBE2V1,
AP4S1, TNF, PSMA3, ZKSCAN3, CD72, ZNF837, LZTFL1, ZDHHC1, G6PD, BIN3, IGFLR1, GGPS1, GRHL2, GPATCH11, ZNF311, TBC1D22B, RAB7A, NUDT2, RB1CC1, RBMS3, TBL1XR1, TCTA, CFAP68, TMEM190, BRMS1,
IKZF5, UBE4A, RSAD1, UTP14A, IL5RA, GPAT3, C1orf159, PTGES3, PTTG1IP, IRF8, PTEN, CRTC3, HEXB, RHEX, USP30, IRF9, CAPN8, NUDT17, ST8SIA3, CFAP57, YTHDF2, RNASEH1, LTN1, FOXA3, RPL31,
GRPEL2, AGO3, ACP3, ADAM10, RAC2, GARIN2, ZC3HC1, RSRC1, LRRC74A, TOR3A, PEAK1, TRAP1, RHBDD3, DDX39B, SARM1, CEP152, EXOSC5, GBP4, PRR12, ATXN7L1, PSMB9, SNRPC, FAM114A1, CIRBP, HIVEP1,
POLR1A, GOLT1B, CD83, MIR9-1HG, ZNF404, REXO1, TRIM13, IRAK4, ELF2, UBASH3B, BNIP2, ADAR, FRMD4A, KLC3, RPL3, ZKSCAN7, ST6GALNAC1, CWC27, DUSP6, CNOT4, TIGD4, LETMD1, OVCA2, CLEC4A, ATP10D,
LRRCC1, RAB4B, C2CD3, BFSP2, RMND1, ALLC, ROMO1, YEATS2, CLCN6, MIA3, CEP57L1, BTBD1, FBXO28, BCL9L, CDC25A, LMNTD2, IL17RC, FAF2, FAM174A, PSTPIP1, TTC8, SUGT1, ATP6V1G1, CDK16, ZNF487,
AGAP3, BUD31, ZNF592, SH3TC1, ISCA1, LAMP1, FANCG, STX12, CCDC163, TSEN34, ATP23, CCDC24, CTNNBL1, ABCG2, SCRN2, SFR1, SYT11, TRUB2, RMI2, NTM, MYL5, WNT5B, DNAJC21, CIITA, POLG,
ZNF880, CCN2, PTPRF, BCL2L12, HP1BP3, SLC36A4, LAMA2, DNAAF2, NEFH, DLG1, ARFGAP3, UBLCP1, MADD, STK3, ATXN1, TMEM18, ZNF428, JMY, GATA2, STAT4, ATPSCKMT, ITPR1, CAB39L, TCF23, NUP98,
PHYHIPL, KTN1, ANP32A, RAD52, TBC1D24, PLOD3, R3HDM2, TMEM87B, B3GLCT, ATP2A2, FBXO36, RALGDS, ZNF775, NEIL1, CDC50A, MZF1, TNFAIP8, VPS9D1, NISCH, BTBD3, CEACAM21, H2AZ2, PLEKHN1, COPE, CARD8,
EIF4E, TPR, GNS, ZC3H4, NDUFS4, NLRC3, PLIN3, TREM1, BCL2, CYRIB, GALNT4, ATRN, ANKRD34B, TNIP2, IL2RB, CDH10, ABHD11, RAB7B, OR10G7, PRDM4, APEH, ODAD3, PEPD, CYB561D1, ERC2,
MMACHC, CA9, IPO13, EMG1, IFT22, PROM1, FANCI, C15orf40, AMZ1, YBEY, DUSP16, NXPH1, NME6, BABAM2, LINS1, TMED1, KDM6B, NDST2, PSRC1, EBNA1BP2, RBL1, CUL9, UTRN, RUSF1, ZNF232,
PHLDA2, CBY1, NR1D1, RXYLT1, TARM1, KLHL18, ARHGAP19, KHDC1, CATIP, EXOSC3, POLE3, RELA, ZSCAN5A, CAMK1, PARP9, SSBP3, ATP5MC2, NKG7, ENKD1, CADPS2, OSGIN2, RDH5, FPGT, MTMR7, FLYWCH2,
ARHGEF1, COX6B2, SHLD3, GCLM, VAV1, PEX14, GPT, KLHDC4, SYDE2, TCL1A, ALAS1, TUBB, PCM1, CIMIP6, TIMM8A, CD27, NDUFB4, AGK, GOLPH3, GAPDH, JAG2, NT5C, EXD1, SMARCAD1, TNIP3,
WWP2, HSPE1, SLC25A16, HNRNPUL2-BSCL2, MBTPS1, IFT140, SLC25A32, EVL, PYROXD1, SCO2, CYP26A1, KLHL42, RCN3, TNFRSF19, F2RL1, ZFPL1, GALNT3, PARVG, C5orf63, CBX3, AGFG2, CXCL16, ARID4A, SLC12A6, MAN2A1,
G3BP2, NBEAL2, PBX4, RPS6KA1, SBNO1, TRIM34, SYTL2, EZR, PDCL3, TSC22D2, ZYX, SRGN, IL18BP, PSMD9, EI24, TET3, LSS, RNF19A, C11orf91, ZSCAN12, MRPS14, RNF31, SP5, NCR3, PROKR1,
SORBS3, EFTUD2, ITGAX, ACBD4, PDXK, B4GALNT1, DROSHA, CENPP, KRT1, PHLDB2, SOCS3, DCTN1, AMDHD2, CASP8, GRK6, PYCARD, COG2, BAG4, HADHB, F3, CXCR4, CDCA7, ERCC5, ZBTB24, VILL,
RGMB, RAE1, CEP164, PDCD10, FAM110A, C5orf22, EIF2B2, GCFC2, CLEC4C, PCSK6, REXO2, DAGLB, RARG, CORO7, CFAP210, AOAH, MPV17, PTPRO, FAM53A, GSTK1, ARL4A, ENTREP3, ACTA2, LINC02694, ODF2,
CD86, TSG101, ZNF672, CAMK2D, PIK3CG, CCPG1, CCDC183, C6orf89, BRPF1, SETD9, TMEM123, GMDS, DKKL1, S100PBP, SFMBT1, CASP6, TRIM21, NXPE3, TMBIM4, TBC1D10B, UQCC4, PIK3IP1, VMP1, UNC45A, TM2D1,
GPSM3, WDR6, DLEU1, CPT1A, CDKN2AIP, HOXC4, ACCS, ATP6V0E2, NGF, FLNA, ITGAE, CYFIP1, BAZ1B, EIF3K, SLC26A10P, MKRN2, ESRRA, CUTA, TMEM144, PROS1, ZC3H12D, ECE2, UBFD1, SORBS2, LDLRAD4,
NME2, MED13, TYW1, HUWE1, PDIA4, MBD5, HSPBAP1, NCR3LG1, ZNF726, BAP1, RALGPS1, INO80C, ZHX2, MAP4, NUP155, DCBLD2, IMPA1, ACSBG1, ATP8A1, ROM1, ZMYM6, ITPR2, OTOP1, IRF4, TSPAN31,
ABCC3, RFPL3S, METTL13, COL12A1, ASB7, OGG1, TGFB1, TCP11L2, SLC38A7, IFT122, PEX3, ADPRS, ZNF337, DBI, ABHD16A, KCTD17, RCOR1, LEMD1, RIMS2, TCP1, UBE4B, ANXA11, ZNF718, NAA35, SKP1,
SOX12, CHP1, ZNF148, IGHA1, RABGAP1, CD82, UQCC3, YTHDF3, AURKAIP1, MZT1, PPP2R2B, FAM167A, EPB41L3, SEPHS2, CFAP74, MAPK10, TRPT1, UFSP2, RBM23, LDLR, NID2, AOC2, SREBF2, RAPGEF6, IKZF4,
SULT6B1, ZNF100, TRIM23, STRADA, ADAM12, GSK3B, HCCS, KHDRBS3, SLC29A1, IFITM1, PLSCR1, GYG1, SLC39A8, BLOC1S6, SPEN, DDX49, ARHGEF12, ACTMAP, BLOC1S1, ARL6IP1, ZMYND12, TMEM140, EXOSC7, PDPK1, DRD2,
NR4A3, GLUD1, VTCN1, PLEKHM1, ACOT12, FASLG, GALC, CHD1, DNAH17, PPP1R3B, PHACTR4, WHR1, ISOC1, CANT1, ARID5A, LSR, CRIPAK, ZNF331, TMSB15A, PNPT1, PAAT, ZNF697, BROX, GCLC, PPP1R3D,
GDPD1, IWS1, ACTN1, CISD2, SUV39H1, TK1, SPTBN1, TOX2, WWTR1, RACGAP1, HOOK3, APMAP, MKNK1, SOX10, WNT5A, EXOC2, ABI3, RPA3, LRP10, LTAP1, POC1B-GALNT4, PSPH, CACYBP, PAM16, MTHFS,
ST3GAL1, CNPY2, SLC16A7, MTHFD2, DTD1, CAMK1D, MARCHF2, MAP3K3, ACAD8, PRF1, COXFA4, YOD1, NUP43, ZNF510, SNX6, MAP3K5, PPP1R11, PPP4R3B, APOC3, TOP3A, TSEN54, CD1C, LRRC61, TRBJ2-1, PTCD3,
SLCO2B1, NBAS, PNPLA7, SH3YL1, LMF1, ALDH6A1, NCF2, CXCR6, KDM7A, CFAP95, SLC7A7, CDH2, MAMDC4, ZNF746, HDAC5, AFF3, IGSF8, KDM3A, BUB3, NCS1, BCL2L11, RBM8A, GTF2E2, ABRACL, TNRC6A,
SRSF10, FAM219A, GIT2, UBALD2, PFKM, NPC1, H3-3A, NUP62, PTGES2, GNL3, CCDC38, FHIP1B, ZC2HC1C, SSNA1, SMCR8, TNK2, ALS2CL, CATSPERG, KIF12, KIAA1586, CABIN1, LAPTM5, SRGAP3, ICAM1, NIPSNAP1,
PPP1R15B, TLCD3A, YAE1, ACACA, GANC, SELL, LAMP3, ERO1A, ZNF416, TRIM37, MAT2A, PLEKHA5, PTPRC, CAPZA1, EFHC1, CD2, MRPS35, DSCAML1, KRTAP17-1, MIER3, CREBBP, TMEM65, PHKG2, GGCX, KCNN2,
USP1, SMIM29, RSBN1L, PTK2, TXNDC17, ADA2, POLI, TCTN3, AKT1, NFATC1, NFU1, ATP5MC1, PRRG2, ITPRID2, CMTR2, PGAM5, TRBJ2-2, GPR155, USHBP1, LRRC8C, IFI35, LBR, LONP2, LPAR4, ENO1,
NSMCE1, SERHL2, NECTIN3, FKBP2, APTX, ZNF322, RARS1, SGSM2, OSBPL2, RNF24, EP400P1, C1orf226, RASIP1, STUB1, EIF3L, MLH1, TCF4, MAPDA, NIPA2, SSRP1, SLC5A10, BICD1, AREG, EIF3E, LY96,
FMO5, ZNF562, NCKAP1L, THBS4, TNS1, IFNG, FEZF1, FGGY, KLHL7, MCM3AP, ATOSA, NOTUM, ZNF235, ESYT3, AICDA, WBP4, KCNH8, NRSN2, SENP2, NRXN3, TXNDC16, GEN1, SINHCAF, MACF1, IFNAR2,
SLC39A1, HOXB3, RFX3, CCDC85A, SLTM, JAM3, NOXA1, PSMC6, CLN5, UBTD2, GTF2H1, ZNF747, C2CD2L, TFG, PIP4P1, STT3B, TNP2, NRP1, COPS7A, ADCY2, METTL17, MAPK3, TSPAN7, DUSP22, HECTD1,
DHX8, RIMOC1, OR10S1, PNP, MGAM2, FASN, COPS7B, GPX4, AP4B1, MYRIP, ABCC10, CYP4B1, NUDC, CERS6, EIF5A2, ZFAND2B, OSCAR, IFT80, ARID1A, RPL26L1, BORA, GTF2A2, ETFBKMT, SLC27A1, SLC9B1,
PCGF5, C15orf62, ABCG1, CORO1C, U2AF2, LUC7L3, CARS1, PALD1, NT5C3A, TNFRSF18, MUSK, DIRAS3, TRBJ2-2P, MAT2B, PARP10, WSB1, SLC25A10, KIF1C, MKLN1, SLC27A3, AQP9, PLK3, TOR1B, FRS3, CTU1,
XKR8, SNX18, SGSM3, KAT5, HLA-F, FKBP11, IKBKG, CCDC172, ADGRA2, ASAP3, GTPBP8, NOG, MCUB, DRAM2, MCOLN2, NIN, TUBG1, CHPF2, BCL10, ZCWPW2, MPP3, NUDT19, CD48, HACD4, PAQR8,
EEF1AKMT2, DOCK5, PIGC, MNT, FAM219B, SLC44A1, PDZD2, ZNF865, MCTP2, ZNF398, ECH1, CNOT8, CYFIP2, TYRO3, DMWD, PSME2, IQGAP1, HCST, FCHO1, SMG1, SARS1, AIDA, RNF128, MAP3K14, NAE1,
SUSD2, SAMD14, FGFR1, PSMA2, CISD3, GPER1, MAT1A, BBS7, ZCCHC18, MARCHF5, TXLNB, MAP4K1, IL18R1, NTRK3, RPL36, PRPF4, SLC35E4, EPB41L5, NAA15, CPEB1, L2HGDH, TMEM168, RPH3A, HCFC1, PCED1B,
DUSP5, ZNF181, ZSCAN32, PLEKHF2, ING1, IRF2, C11orf24, CHD4, SLC25A28, RLBP1, EED, CTDP1, SUPT3H, TRPC4AP, SPATC1, CFAP299, PRKAB1, NIPAL1, KIAA0586, TOPBP1, KLK3, REEP2, ZNF189, SGTA, SAR1A,
RECQL5, SUCLG2, SLC4A2, HMGCS1, ANKRD28, SLC19A1, ZNF283, BEST1, THAP2, VDR, POLK, TNFRSF21, TREML1, LGALS3BP, TMEM50A, ITGB1, DENR, PROK1, TSN, KMT2A, CTSH, DYRK4, H3C1, MAN2A2, IL1RN,
DARS1, SCAPER, WRNIP1, NF1, TMEM267, KANSL3, CIMAP1B, RBM25, CD99, DDX46, GATA3, RFK, RAB11B, EBF4, SYS1, MTUS1, SIGLEC6, NHSL1, MBNL1, SATB2, SEC23IP, BRI3BP, SAE1, ZNF16, KANTR,
CCL17, COX20, B4GALT3, PIGBOS1, GGCT, PIGF, PRRT3, RAD54B, MGAT5B, HAPLN3, GEMIN6, CENPQ, NRXN2, IGF1, KDM4C, NOCT, MAF1, DEF6, RIMS4, LZTR1, UBR2, SPI1, BATF3, ANPEP, OAZ2,
ISCA2, RBM6, SATB1, ARHGAP5, POR, YIPF4, EPDR1, DTNB, ITPA, SPAG5, GZMB, CDC45, C18orf21, PIK3C3, LIN9, KIAA2012, TNNI3K, DRC9, NCOA7, ZNF397, RASGRP4, MRPL30, FAM227B, PER3, C1R,
BRCA1, ZNF770, OTOF, ARHGAP15, ZC3H11A, KBTBD2, PSMD14, TBC1D8, ARHGAP21, BRIP1, FOXJ3, PTP4A2, ZNF687, ITPKB, ACOX2, TOB1, ZNF704, ZNF773, NLGN4X, XXYLT1, RIOK1, C19orf47, TSACC, RPSA, LYSMD4,
SLC37A1, MCM3, LRRC43, MEF2C, POMC, C5orf34, MRPS33, SMPD4, DDA1, RAB40B, BAG3, UGT3A2, NDUFB7, ARHGAP35, RIF1, WAS, TMEM38B, MIS12, CLK1, AK6, ZSCAN30, LRRFIP1, ANGEL1, HSP90B1, STOML2,
DCUN1D4, MRGPRX2, RAB11A, CBFB, PTGES, SH3D19, IGF2R, PCBP2, GHDC, PIERCE1, PCYT2, TATDN1, THUMPD3, MBD4, FAM53C, SNAP47, VPS37B, NDUFV2, PMM2, PPAN, ACE, NFKB2, TREX2, SSBP4, VWA5A,
ZNF511-PRAP1, KMT2B, CNGA3, UBE2E1, RGS1, TPRKB, TLX1, QPCTL, SF3B5, CAMKK1, ASCC2, RNF43, SNX21, H2AC18, CHMP7, PTPN23, RASGEF1B, ADAT2, HSPD1, ARB2A, NOPCHAP1, DGKA, MSMO1, STT3A, CDC16,
RAP2C, H2BC4, GSAP, ARPC4-TTLL3, NR1H2, INTS9, ZNF605, TCOF1, ZBTB14, JAK3, FGF9, CCT3, ZBED4, B4GALT7, PRR36, LRRFIP2, MRPL32, STAM2, GPR137B, MPHOSPH8, S1PR1, SHOC2, EGFLAM, SP4, WASF1,
DOHH, GADD45G, SPAG7, CCDC191, TENT5A, ATXN7, CREB3L2, P2RX5, TTLL11, NIF3L1, TIPE2, P2RY8, TEX35, ABCC5, WDR7, BCL2L10, FAS, EXOSC2, TMEM52, MOSPD3, MTRF1L, RNF6, KRT80, MYLK, NRP2,
NQO2, E2F4, SYNE1, CROT, PRR4, CDKL3, XRCC5, PRKCSH, FARP1, PYURF, SRSF1, HOXB6, ATR, FBXO22, HMG20B, PPARGC1B, HSPA8, PKP3, CIAO3, RFWD3, ENGASE, ABRA, FAM110C, COQ5, CLTC,
FITM2, PROCA1, CNBD2, GPM6B, PIGS, HOXC5, TOP1, SLA, ESR2, ASXL1, UXT, PKP4, CISD1, ARHGEF28, OSTC, NDUFB2, HPGD, PI16, OCIAD2, DTX1, NECTIN2, HUNK, EIF2B4, TPMT, PIF1,
RMC1, RAD17, CEP192, ITGAL, NFKBIZ, SNTG1, NR4A2, ATP8B4, RALGAPA2, KDF1, TPP2, NUDCD2, KRTAP16-1, ZBTB37, SLC25A12, PML, LTA, AQP1, FNDC11, POLE4, ANKHD1, KHDRBS1, BKGD, ODAPH, HECW1,
DEGS1, C1QTNF7, TMTC2, SIPA1L3, ATP6V1B2, TMEM39B, GBA2, TNFRSF9, ZFHX2, DIDO1, C9orf85, UACA, CIAO1, PLD3, MXD4, PPM1M, NAB1, GLI1, RAD54L, HSP90AA1, TMEM116, GYS1, DPYS, OLFM3, TPT1,
PACSIN1, SNX29, PLAAT4, CRYZL1, MCFD2, SDR9C7, TMEM59, SLC41A3, MAGED1, KIF26A, KDM4B, USP36, PLOD1, CYTH1, FGF11, GET4, ERAP2, UMODL1, TPST2, FLT3LG, ZDHHC13, IRF2BPL, SFXN1, CLEC3A, MRPL18,
GCNT2, RDH13, INTS13, KRT8, PARP1, GPRC5A, KLRD1, ODR4, WDR62, TRIOBP, HGH1, RAD21, MCMBP, CAPN3, ZNF326, DHRS7C, CCT7, RPL13A, LSM1, MAN2C1, EIF4G3, TBL1Y, ADCY7, MTERF2, PARS2,
CAPN1, CACNA1G, LACC1, EIF4EBP3, HNRNPC, TCEANC2, PSMD2, CAB39, RIC8B, HTATSF1, ZNF383, FBXO25, TOR1A, ADORA2A, WDR74, AFG2A, PMS1, WIF1, PSMB3, PAH, ALG1L2, KHSRP, ZSCAN25, KCTD6, DNAJC13,
ATP9A, EMC7, CRY2, ZFP36L1, WDR89, SEPTIN9, MCM9, STAT3, ZSWIM1, TLR6, TAB2, LTBP3, CCDC33, MED25, FKBP7, TARS1, INCENP, ELMO1, MCRS1, SNRNP70, NCOA6, SETD3, SMIM9, HM13, ANAPC15,
LSM8, BNC1, TBC1D10A, LEMD2, PKIG, JAKMIP2, NR2C1, BPIFB4, KCNQ2, MRPL34, UNC13D, B3GNT4, NTRK2, MTOR, DBF4, UBR1, COASY, STING1, KMT5A, ZDHHC17, UBXN10, C18orf63, ABCF2, KPNA4, CRADD,
CYP1B1, ADGRE1, TAF9, NAA10, CTDNEP1, H2AC20, ATG4C, PHF7, GPSM2, TNS4, ITFG1, COLEC11, TERF2IP, ALPK1, HPRT1, BBS12, RGS10, USP53, SPACA6, TENT2, TRMT2A, LSP1, MCC, TOM1, PHF11,
E2F7, ACTR8, BNIP3, BRD2, MT-ND4, MICU2, CWC15, RSPH9, DICER1, LRR1, SC5D, COL9A2, CLPP, FIGNL1, FAM234A, CLDND1, DMXL2, CELF3, MDH2, NDC80, FRMD8, NPHS1, PPP2R2C, C9, MLEC,
PAPOLB, YES1, ADD1, SPSB3, GFI1, GLA, G2E3, CAPG, MAD2L2, IRF2BP1, TMSB10, TIMD4, LRRC49, PLA2G6, SEMG2, RASAL1, KIF14, TACO1, PIEZO2, TEX264, POLA1, USP40, PSD, HS2ST1, SEC24C,
EML5, SLC67A1, SLC16A5, PTPRR, SPN, RAB4A, MLF2, SULT1C2, SRSF4, FBXO5, MRPL24, GLIPR1L2, SCAF11, ARL2, C1RL, RABEP2, PDK3, STK17B, DPAGT1, PJA2, MED17, DDX18, SASH3, REEP5, DDX41,
RAP1A, TCIRG1, RASSF4, SUCLA2, TRAPPC11, CCT2, MAPK6, PSEN1, KCNQ4, NEBL, CCNY, TRMT10C, AHSA1, MFSD12, PFDN1, PDE1A, HAVCR2, TGFBR2, UCP2, PLAGL1, ETV6, MYG1, PPOX, AHNAK, CCNT1,
TMC4, CLHC1, TLE1, FAM131A
